Organism: Homo sapiens
Source: Harmonizome dataset HMDB Metabolites of Enzymes
Set type: metabolite
Association: protein-metabolite associations by manual literature curation
Measurement: association by literature curation

Genes (34):
CD36, MOGAT2, CETP, PNLIP, MTTP, LIPG, DGAT1, MGLL, LIPF, APOE, PNPLA3, APOB, LPL, APOA5, LIPE, LIPC, MOGAT3, PNPLA4, APOC3, LIPA, APOA4, CPT2, DGAT2, PNLIPRP2, CES1,
P4HB, CEL, PLB1, SLC27A1, APOA1, CPT1A, MOGAT1, CPT1B, PNLIPRP1

Gene list: TG(18:1(11Z)/20:1(11Z)/18:2(9Z,12Z))
Link: http://www.hmdb.ca/metabolites/HMDB49309
